Relations of Homo sapiens ZMYND8 in curated interaction databases, through Pathway Commons

ZMYND8 interacts with ADCY9 (BioGRID) [PMID 31753913]; AGBL1 (BioGRID) [PMID 31753913]; APEX1 (BioGRID) [PMID 28986522]; APOD (BioGRID) [PMID 33961781]; AR (IntAct/BioGRID) [PMID 33640491, 35785414]; ARAP2 (BioGRID) [PMID 31753913]; ARG2 (BioGRID) [PMID 31753913]; ATN1 (IntAct/BioGRID) [PMID 16713569]; ATRX (IntAct/BioGRID) [PMID 21653829, 34780483]; BCL11A (BioGRID) [PMID 31753913]; BCL11B (BioGRID) [PMID 31753913]; BCL6 (IntAct/BioGRID) [PMID 16147992]; BPIFB1 (BioGRID) [PMID 31753913]; BRD2 (BioGRID) [PMID 31753913]; BRD3 (BioGRID) [PMID 30554943, 31753913]; BRD4 (BioGRID) [PMID 30554943, 32416067]; BRPF1 (BioGRID) [PMID 31753913]; C9orf78 (BioGRID) [PMID 35241646]; CADPS (BioGRID) [PMID 31753913]; CBX3 (BioGRID) [PMID 31753913]; CD6 (BioGRID) [PMID 33961781]; CDK2AP1 (IntAct/BioGRID) [PMID 26496610, 31753913]; CDK2AP2 (BioGRID) [PMID 33283408]; CHD3 (BioGRID) [PMID 28977666, 31753913]; CHD4 (IntAct/BioGRID) [PMID 25593309, 26496610, 26655721, 28977666, 31753913, 32744500 and 1 more].
ZMYND8 interacts with CHD5 (BioGRID) [PMID 31753913]; CHERP (IntAct/BioGRID) [PMID 26496610]; CIC (BioGRID) [PMID 29844126]; CIT (BioGRID) [PMID 31586073]; CMAS (BioGRID) [PMID 31753913]; CSNK1E (IntAct/BioGRID) [PMID 21900206]; CSNK2A1 (IntAct/BioGRID) [PMID 31753913, 32707033, 33961781, 35271311]; CSNK2A2 (IntAct/BioGRID) [PMID 26186194, 26496610, 28514442, 31753913, 32707033, 33961781 and 1 more]; CSNK2B (BioGRID) [PMID 31753913, 33961781]; CTNNBL1 (BioGRID) [PMID 31753913]; DBN1 (IntAct) [PMID 28966017]; DDB1 (BioGRID) [PMID 25593309]; DDX24 (IntAct/BioGRID) [PMID 26496610, 31753913]; DHX9 (BioGRID) [PMID 25593309]; DNAH7 (BioGRID) [PMID 25593309]; DNAH9 (BioGRID) [PMID 25593309]; DOT1L (BioGRID) [PMID 35850772]; E2F6 (BioGRID) [PMID 16565076]; EBNA1BP2 (BioGRID) [PMID 31753913]; ECT2L (BioGRID) [PMID 31753913]; EMSY (BioGRID) [PMID 25593309]; ERBB2 (IntAct/BioGRID) [PMID 31980649]; ESF1 (IntAct/BioGRID) [PMID 26496610]; ESR1 (IntAct/BioGRID) [PMID 23403292, 26153859, 31527615]; ESR2 (BioGRID) [PMID 29509190].
ZMYND8 interacts with FAXC (BioGRID) [PMID 33961781]; FBXW7 (BioGRID) [PMID 34487730]; FHOD1 (BioGRID) [PMID 15095401]; FMR1 (IntAct/BioGRID) [PMID 21653829]; FOXJ2 (IntAct/BioGRID) [PMID 25609649]; FXR2 (IntAct/BioGRID) [PMID 21653829]; GATAD1 (BioGRID) [PMID 25593309]; GATAD2A (IntAct/BioGRID) [PMID 25593309, 26496610, 28514442, 31753913, 33961781]; GATAD2B (IntAct/BioGRID) [PMID 26496610]; GRAP2 (BioGRID) [PMID 31753913]; GSE1 (BioGRID) [PMID 31753913]; H2AC4 (BioGRID) [PMID 25593309, 27248496]; H2AC8 (BioGRID) [PMID 25593309, 27248496]; H2AX (BioGRID) [PMID 28242625]; H2AZ1 (BioGRID) [PMID 25593309]; H2BC10 (BioGRID) [PMID 34079125]; H2BC21 (BioGRID) [PMID 35271311]; H2BC3 (BioGRID) [PMID 25593309]; H2BC4 (BioGRID) [PMID 34079125]; H2BC6 (BioGRID) [PMID 34079125]; H2BC7 (BioGRID) [PMID 34079125]; H2BC8 (BioGRID) [PMID 34079125]; H3C1 (BioGRID) [PMID 25593309, 26655721]; H3C10 (BioGRID) [PMID 25593309, 26655721]; H3C11 (BioGRID) [PMID 25593309, 26655721].
ZMYND8 interacts with H3C12 (BioGRID) [PMID 25593309, 26655721]; H3C2 (BioGRID) [PMID 25593309, 26655721]; H3C3 (BioGRID) [PMID 25593309, 26655721]; H3C4 (BioGRID) [PMID 25593309, 26655721]; H3C6 (BioGRID) [PMID 25593309, 26655721]; H3C7 (BioGRID) [PMID 25593309, 26655721]; H3C8 (BioGRID) [PMID 25593309, 26655721]; H4C1 (BioGRID) [PMID 25593309, 26655721, 27248496, 30804502, 31753913]; H4C11 (BioGRID) [PMID 25593309, 26655721, 27248496, 30804502, 31753913]; H4C12 (BioGRID) [PMID 25593309, 26655721, 27248496, 30804502, 31753913]; H4C13 (BioGRID) [PMID 25593309, 26655721, 27248496, 30804502, 31753913]; H4C14 (BioGRID) [PMID 25593309, 26655721, 27248496, 30804502, 31753913]; H4C15 (BioGRID) [PMID 25593309, 26655721, 27248496, 30804502, 31753913]; H4C16 (BioGRID) [PMID 25593309, 26655721, 27248496, 30804502, 31753913]; H4C2 (BioGRID) [PMID 25593309, 26655721, 27248496, 30804502, 31753913]; H4C3 (BioGRID) [PMID 25593309, 26655721, 27248496, 30804502, 31753913]; H4C4 (BioGRID) [PMID 25593309, 26655721, 27248496, 30804502, 31753913]; H4C5 (BioGRID) [PMID 25593309, 26655721, 27248496, 30804502, 31753913]; H4C6 (BioGRID) [PMID 25593309, 26655721, 27248496, 30804502, 31753913]; H4C8 (BioGRID) [PMID 25593309, 26655721, 27248496, 30804502, 31753913]; H4C9 (BioGRID) [PMID 25593309, 26655721, 27248496, 30804502, 31753913]; HADHA (BioGRID) [PMID 25593309]; HDAC1 (IntAct/BioGRID) [PMID 23752268, 25593309, 26496610, 26655721, 31753913, 34709266 and 1 more]; HDAC2 (IntAct/BioGRID) [PMID 25593309, 26496610, 31753913, 35271311]; HECW2 (BioGRID) [PMID 24163370].
ZMYND8 interacts with HMG20A (BioGRID) [PMID 31753913]; HMG20B (BioGRID) [PMID 31753913]; HNRNPM (BioGRID) [PMID 25593309]; HNRNPR (BioGRID) [PMID 25593309]; HTT (IntAct) [PMID 17500595]; INTS1 (BioGRID) [PMID 20133760]; INTS10 (BioGRID) [PMID 31753913]; INTS13 (BioGRID) [PMID 31753913]; INTS14 (IntAct/BioGRID) [PMID 26496610, 31753913]; INTS3 (BioGRID) [PMID 20133760]; INTS5 (BioGRID) [PMID 20133760]; INTS6 (BioGRID) [PMID 20133760]; JPH1 (BioGRID) [PMID 31753913]; KCTD17 (IntAct/BioGRID) [PMID 26186194, 28514442, 33961781]; KDM1A (BioGRID) [PMID 25593309, 31753913]; KDM5A (IntAct/BioGRID) [PMID 24981860, 25593309, 31753913]; KDM5C (IntAct/BioGRID) [PMID 26496610, 31753913]; KPNA3 (BioGRID) [PMID 31753913]; KRAS (IntAct/BioGRID) [PMID 26496610]; LLGL2 (IntAct/BioGRID) [PMID 28514442, 33961781]; LONRF3 (BioGRID) [PMID 31753913]; LRRC8B (BioGRID) [PMID 31753913]; LUZP1 (BioGRID) [PMID 31753913]; MACROH2A1 (BioGRID) [PMID 28242625, 31753913]; MACROH2A2 (BioGRID) [PMID 31753913].
ZMYND8 interacts with MBD2 (IntAct/BioGRID) [PMID 26496610, 31753913]; MBD3 (IntAct/BioGRID) [PMID 25123934, 25593309, 26496610, 31753913]; MEN1 (BioGRID) [PMID 35850772]; MEOX2 (BioGRID) [PMID 32296183]; MGA (IntAct/BioGRID) [PMID 26496610, 31753913]; MLKL (BioGRID) [PMID 31753913]; MTA1 (IntAct/BioGRID) [PMID 25593309, 26496610, 31753913]; MTA2 (IntAct/BioGRID) [PMID 25593309, 26496610, 31753913]; MTA3 (IntAct/BioGRID) [PMID 25593309, 26496610, 31753913]; MYCN (BioGRID) [PMID 35013218]; NAA40 (BioGRID) [PMID 33916271]; NCL (BioGRID) [PMID 25593309]; NOTCH2 (BioGRID) [PMID 33961781]; NPM1 (BioGRID) [PMID 31753913]; NR2C2 (BioGRID) [PMID 30463901]; NSMCE1 (BioGRID) [PMID 31753913]; NSRP1 (BioGRID) [PMID 31753913]; NUP43 (BioGRID) [PMID 26912792]; P4HA3 (IntAct/BioGRID) [PMID 28514442, 33961781]; PBXIP1 (IntAct/BioGRID) [PMID 21988832]; PDCD2L (BioGRID) [PMID 31753913]; PHF20L1 (BioGRID) [PMID 25593309]; PHF21A (BioGRID) [PMID 31753913, 34709266]; POLR1G (BioGRID) [PMID 34079125]; POLR2B (BioGRID) [PMID 26655721].
ZMYND8 interacts with PRDM5 (BioGRID) [PMID 31753913]; PRKCB (BioGRID) [PMID 11003709]; PSMD5 (IntAct/BioGRID) [PMID 26496610]; PYCR3 (BioGRID) [PMID 33961781]; RARA (BioGRID) [PMID 31753913]; RBBP4 (BioGRID) [PMID 25593309, 31753913]; RBBP7 (IntAct/BioGRID) [PMID 25593309, 26496610, 31753913]; RBM8A (IntAct/BioGRID) [PMID 26496610]; RBMX (BioGRID) [PMID 25593309]; RCOR1 (BioGRID) [PMID 31753913, 33961781, 34709266]; RCOR2 (BioGRID) [PMID 31753913]; RCOR3 (BioGRID) [PMID 31753913]; RERE (IntAct/BioGRID) [PMID 16713569]; RPL15 (BioGRID) [PMID 33961781]; RPL22 (BioGRID) [PMID 25593309]; RPS24 (BioGRID) [PMID 25593309]; RPS27L (IntAct/BioGRID) [PMID 26496610]; RPS3A (BioGRID) [PMID 25593309]; RREB1 (BioGRID) [PMID 31753913]; S100P (BioGRID) [PMID 33961781]; SAFB (BioGRID) [PMID 25593309]; SAMD1 (BioGRID) [PMID 25593309]; SF1 (IntAct) [PMID 26420826]; SFMBT1 (BioGRID) [PMID 25593309]; SIN3B (BioGRID) [PMID 25593309].
ZMYND8 interacts with SMARCA4 (BioGRID) [PMID 16565076]; SNX6 (BioGRID) [PMID 24981860]; SOX2 (IntAct/BioGRID) [PMID 23667531]; SPOP (BioGRID) [PMID 28805822, 29996942, 31776466]; SSRP1 (BioGRID) [PMID 35271311]; SUMO2 (BioGRID) [PMID 32786267]; SUPT4H1 (BioGRID) [PMID 22939629]; SWSAP1 (IntAct) [PMID 31665741]; TANC1 (BioGRID) [PMID 31753913]; TERF2IP (BioGRID) [PMID 34079125]; TFAM (BioGRID) [PMID 31753913]; TIPARP (BioGRID) [PMID 35439318]; TOP1 (BioGRID) [PMID 35271311]; TRAF3IP3 (BioGRID) [PMID 31753913]; TRIM28 (BioGRID) [PMID 29955894]; TRIM67 (BioGRID) [PMID 36215168]; TSPYL1 (IntAct/BioGRID) [PMID 24981860, 26496610, 28514442, 31753913, 33961781]; TSPYL2 (IntAct/BioGRID) [PMID 24981860, 26496610, 31753913]; USP7 (IntAct/BioGRID) [PMID 16713569]; VIRMA (BioGRID) [PMID 29507755]; WDR4 (IntAct) [PMID 35914814]; WDR76 (BioGRID) [PMID 27248496]; WWC1 (BioGRID) [PMID 31753913]; XRCC6 (BioGRID) [PMID 30585729]; YY1 (IntAct/BioGRID) [PMID 35140242].
ZMYND8 interacts with ZBTB2 (BioGRID) [PMID 33301849]; ZBTB7A (IntAct/BioGRID) [PMID 21988832]; ZCCHC10 (BioGRID) [PMID 33961781]; ZCCHC17 (IntAct/BioGRID) [PMID 26496610]; ZFYVE9 (IntAct/BioGRID) [PMID 15231748]; ZNF219 (BioGRID) [PMID 31753913]; ZNF330 (BioGRID) [PMID 34079125]; ZNF408 (IntAct/BioGRID) [PMID 28514442, 33961781]; ZNF512B (BioGRID) [PMID 31753913]; ZNF532 (IntAct/BioGRID) [PMID 26496610]; ZNF592 (IntAct/BioGRID) [PMID 26496610, 31753913]; ZNF687 (IntAct/BioGRID) [PMID 24981860, 26496610, 31753913, 33283408]; ZRANB1 (BioGRID) [PMID 35944360].